KRTAP20-2 (Homo sapiens): relations recorded in MSigDB transcription factor motif sets

KRTAP20-2 has its expression controlled by GTF2A1; GTF2A2.